Organism: Rattus norvegicus
Source: Rat Genome Database disease ontology annotations
Evidence codes: ISO sequence orthology

Genes annotated directly (1):
- Wbp11 (WW domain binding protein 11): ISO from OMIM; ISO from ClinVar PMID:25741868

Disease: VERTEBRAL, CARDIAC, TRACHEOESOPHAGEAL, RENAL, AND LIMB DEFECTS
This is a syndrome characterized by anomalies of the vertebrae, heart, trachea, esophagus, kidneys, and limbs.
Identifier: DOID:9008737
Synonyms: VCTERL; VCTERL SYNDROME; WBP11 SPLICEOSOMOPATHY
Parent terms: is a Multiple Abnormalities
